Organism: Caenorhabditis elegans
Source: WormEnrichr library GO Biological Process AutoRIF Predicted zscore
Set type: genes predicted for the term from their co-expression with genes already linked to it

Genes (200):
ubc-9, hadb-1, mrps-5, nuo-2, dhfr-1, slrp-1, F09E5.11, sec-12, T01C3.2, ccm-3, saps-1, cks-1, pas-6, F13H10.8, coa-3, tost-1, atp-3, ran-1, apc-11, rpb-10, rpb-7, spcs-2, pbs-7, tram-1, cdc-73,
snpn-1, F52A8.1, F56F11.4, nbet-1, ZK856.11, exos-4.1, T27E9.2, ubc-18, F42A10.5, C47G2.3, rpb-6, T28D9.1, fath-1, C14C11.7, eas-1, lpd-9, F22B5.10, C34C12.8, nap-1, K03H1.13, W09G3.8, arv-1, sftb-6, snr-1, fndc-1,
cox-4, C09G9.1, K04G2.4, Y57E12AL.6, F29B9.11, ZK418.5, blos-4, ndua-8, trx-2, T23F2.5, asg-1, F25H2.4, mdt-18, F32A11.1, clec-88, B0250.5, pigu-1, snrp-3, emc-6, F49C12.11, natc-3, ndua-13, ZC155.4, rpb-8, Y39B6A.10,
mei-1, mdf-2, dpt-1, ucr-1, eif-2Bbeta, cox-5A, sao-1, rpt-4, phip-1, lsm-3, dnj-9, Y37E11AM.2, D2030.8, F58F12.1, Y60A3A.19, F21D5.7, D1046.18, atp-5, rpb-5, garr-1, Y82E9BR.3, F01G4.6, lin-37, F45H10.2, let-70,
sucl-2, sec-20, rad-23, syx-4, erh-2, acdh-12, W02D3.4, dib-1, R04F11.2, C08B6.8, dad-1, mag-1, M01E5.3, rsp-6, ran-4, xpo-2, har-1, W01G7.4, cdd-2, cyb-3, snr-4, cap-2, K05C4.7, sod-1, mob-4,
M01E5.4, ZK546.19, zipt-9, atp-4, pbs-2, rnp-4, wac-1.2, snu-13, C27H6.8, cfim-1, glrx-21, anat-1, C02F5.13, Y66D12A.21, dlc-1, dpy-30, nyn-2, dnj-23, C02B10.4, dbt-1, ZK632.10, F54D10.5, ssna-1, wdr-12, fkb-2,
T07F10.3, sur-6, bath-41, fdx-2, cyn-11, sam-4, C05C10.5, ekl-1, otub-1, ndub-8, phb-2, Y57G11C.33, C41D11.9, idha-1, eif-2gamma, crls-1, mrg-1, mai-2, prdx-2, prps-1, idhg-1, hsb-1, npp-18, ndub-11, lcmt-1,
rpa-2, ensa-1, F33D4.4, rpn-7, ash-2, grp-1, pdha-1, pph-6, rsp-4, dhs-13, Y22D7AL.10, mrps-16, ubc-13, szy-2, Y4C6B.1, rbm-22, tbb-2, tmed-4, F52B11.2, C36B1.14, pbs-4, orc-2, rmif-2, rbx-1, taf-10

Gene list: mitochondrial electron transport, cytochrome c to oxygen (GO:0006123)
